Organism: Homo sapiens
Source: GTRD 20.06 (part 2 of 4)
Method: at least one ChIP-seq meta-cluster of the factor in the promoter, -1000 to +100 bp from the transcription start site

Bound genes, continued:
GARS1, DPY19L3-DT, MED16, RRAGC-DT, MRPS18B, RHEBL1, ARPC1B, GDF15, FAM120AOS, SLC25A3, PTPN1, RNU6-7, TMEM248, CEP192, RAB3C, CIC, ARHGAP12, C11orf68, CDK5RAP1, TENT2, HPX, CEP83-DT, VPS52, SGK3, SORBS1,
SFSWAP, MYO1C, PUS1, UBA1, SH3GL1, CNPY2, TMX1, DERL1, UBE2V1P4, NDUFS7, DTWD2, COPS7B, LOC100422399, VCPKMT, ZNF280B, DHX33, SHLD3, UBE2B, CNBD2, WIPI1, AL162311.3, MAP2K2, CHRAC1, SYNE4, DPM2,
INTS4, KGD4, CNBP, PSMB7, ZNF484, TRAPPC6B, FBXO45, SEMA4C, ENSG00000261067, LRRC61, AC121761.2, TCTA, RAD51D, TNPO2, SLC26A11, LRFN4, SLC60A2-DT, GALNS, CISD2, ENSG00000159239, AC069185.1, ENSG00000258311, SLC45A4, RINT1, ZNF48,
HMCES, UBL7, MBTPS1, CBFA2T2, DNAJA3, SLC7A5, YY1AP1, TNK1, ITPRID2, NLE1, ENSG00000225806, MIR5588, SLC44A1, HADHB, KRABD4, AHI1-DT, ENSG00000240790, SETBP1, SLC39A13, ZCWPW2, FOXC1, RCC1, SERINC4, APOL2, AC008764.6,
TEAD1, C1S, LMO7, MRNIP, GTPBP8, MIR3124, EIF3K, RMND5A, DYNLT2, KCNIP2, CBX3, FAM86JP, SAMD3, TARS3, PDE8A, B3GALT9, LSM6, UBR5, ACTR3C, PPME1, CRYBA2, PITPNC1, DCTN5, TTC12, RAG2,
TRCR1, TTC21B, KCMF1, ENSG00000273512, OASL, PUM1, THAP6, ENSG00000279691, AL353747.2, NUP93-DT, KIF13A, AP000936.1, LAMP2, B4GALT1-AS1, WRNIP1, NOA1, ELMO2, TCIRG1, FAM27C, INVS, ENSG00000253720, TRIM50, TMEM170A, HES4, FZD1,
AC007780.1, NADSYN1, LOC105274304, CADM2, AGPS, MTG2, AC117394.2, ANKS1A, WBP4, RPSAP31, AC012313.7, ENSG00000239539, RHPN1-AS1, PAAF1, MEPCE, ZNF284, ENSG00000257052, GVQW3, ENSG00000250264, PARP1, HNRNPA1, OSR2, PITX1, DICER1-AS1, PDCD11,
NDUFA2, EMSY-DT, AL392172.1, NUP88, RNF34, SLC10A3, PDXP-DT, ZNF252P, WDR35-DT, ENSG00000272916, HGD, ZMIZ1-AS1, ZFP37, RABL3, DCAF17, ENSG00000251161, NDUFAF1, BCAT2, ABCF1, CREBL2, LINC00662, ELMO3, ATG4B, ENSG00000273106, SLC4A1AP,
FOSB, SKP1, HOXB-AS1, GORASP2, LINC00908, NOVA1, METTL17, MAST4, KMT2C, NDUFB7, ENSG00000242797, NUP133, TMEM161B, VCP, ZNF696, TRIM37, VIRMA-DT, LRRC45, MALT1, MAPK11, FOXD3-AS1, ATP7B, TMEM144, FAM110B, LOC100289230,
COMMD4, EPHX2, RNF214, GATA6, CERS4, USP37, NME9, GNPNAT1, ITPRIPL2, CALM1, GPX2, NT5M, CTTN, ENSG00000230185, EXOC3L4, PSMD6, MCMDC2, TAF5, POMK, FUNDC2, PSMD14-DT, ABCD3, RRP1, RNF130, CSTB,
ENSG00000220804, DUT, RGS12, ERCC6L2-AS1, HTRA2, HERC2P2, LINC02980, CENPT, DPY19L2P3, SREK1, CPSF6, CTDP1, OPRM1, ALKBH6, USP28, ATIC, SPEN, KBTBD4, SLC9B1, RSRP1, ENSG00000254233, MYCBP2, TENT5C-DT, TSLIG2, OTUD7B,
SPSB3, DPY19L4, PNPLA5, CHMP4B, ENSG00000251131, AC087164.1, DICER1, ENSG00000256030, USP14, CCDC88C, CUTC, ZNF410, WDR18, ENSG00000275294, SOCS3, SETDB1, UGDH-AS1, SPHK1, CALCOCO2, ENSG00000214369, ENSG00000277142, HNRNPF, ENSG00000230310, KIF20A, COQ7-DT,
MIRLET7I, TSLIG3B, MYPOP, GCN1, CWC27, RAB11A, CCT4, NMNAT3, PDCL3, TDRD7, TMEM70, AL031665.2, PAICS, MFSD11, RHBDD2, CASP8, APOOL, ZNF608, FAM169A, HASPIN, DPYSL2, OSBPL3, AC024575.1, WBP11, ALG6,
WARS1, PDHX, POLK, NEGR1, MIR3183, ZNF217, ZFAND1, ABHD13, PTMA, PPP1R11, MC5R, ATP13A4, ST7-OT4, ARL2BP, ENSG00000269921, RN7SL285P, ENSG00000283245, OSER1, BX323046.1, LRIG2, MIR3189, CAMTA2, HMGN2, TUBA3FP, RNPS1,
VRK1, DTX3L, MSI2, ENSG00000227775, ATP6V1B1-AS1, ETAA1, ENSG00000229291, DDX11L10, MPLKIP, ENSG00000267179, PHAX, FAN1, LACTB, KIF23, DSTN, NAA35, SAV1, ZNF781, ENSG00000277324, CPT1A, LARP4B, TAF6L, ALDH6A1, MMADHC, SEC22A,
MDN1, AP2M1, SUGT1P3, RHCE, HEMK2, APPL2, MXD4, EOGT, AGAP1, ANAPC4, ZC3H18, DNMT3A, SLC25A25, GOT1-DT, NDST1, CDK12, POFUT2, SMOX, MTMR11, TXNRD3, ENSG00000247317, NSMF, AC090912.1, SPIN3, LTBP4,
TMEM52, DBR1, TESC, SEC61G-DT, FGFR3, ENSG00000261147, TUBA1C, FRAT2, EIF5, ENSG00000116957, RBM11, SRSF2, CSNK2A2, MIR4795, VAMP8, PDE4C, NEK9, IDH2, SCN4A, WEE2-AS1, ALG8, DTD1, CCDC126, ZNF780A, ACACB,
ACSL6-AS1, TGFA, ZNF566, HNRNPUL1, LOC101929566, AC145285.3, DLG5, ESRRA, RN7SKP92, GPATCH11, NEUROD4, LZTS3, MIR3153, EEPD1, ADCK5, DRG1, PRRT3-AS1, LOC124900430, U2AF1L4, PRPSAP1, SCLY, ENSG00000234509, KAT2A, NOL6, TPGS1,
ENSG00000243094, JARID2, AL353708.1, MIR4757, NPHP1, C2orf42, LINC02352, CUL7, LOC124903567, RGS5, WASF2, UBC, USP20, ADAR, ENSG00000186301, FA2H, GPR137C, MTHFSD, MAPK8, FHL2, ITSN2, RAB20, PRELID3A, AC005759.1, LONRF3,
AC010913.1, ZNF296, LHX6, AL035427.1, INSIG2, ASTN2, SNAI1, GTF3C4, SEC63, TMEM14B, KLF2, SPACA5, ATG14, LINC03146, VCF2, AIFM1, MTTP, POLR1F, ENSG00000259354, ENSG00000255439, SIDT2, EFCAB14, ENSG00000247699, COG8, B3GNT3,
CD320, GATM, OSMR, ZMIZ1, ENSG00000268858, RBIS, NEIL3, CLDN15, RNF2, RPS6KL1, FZR1, AC093904.1, AGPAT3, SHMT2, SASS6, FCHSD2, AREL1, NCK2, SERPINF2, USP16, CANX, FIS1, LINC00355, SMN2, PDIA3,
ARID3A, MIR3913-1, NEK11, TPPP, TDRKH, TMEM43, ENSG00000159216, SPIRE1, CYB5R4, G3BP2, AL355001.2, GXYLT1, CNIH2, ADCK2, TMEM178A, ZNF860, RFXANK, TRAF6, AP001619.1, ZDHHC6, UBE2Z, LYPD5, PPP4R4, AC040914.1, INKA2,
PRKCI, FLVCR2, PHAF1, AMBRA1, ZBTB4, ARHGAP11B-DT, TMEM123-DT, DLG3, GET1, SAXO3, EPS15, NUCKS1, SLC9A5, ENSG00000236519, LMTK2, REEP4, TRAPPC14, VAV2, ETFRF1, MICU1, KLHL32, UBQLN1, UNC80, UNK, ITGB5,
PAXIP1, SLC29A3, PPP4R3B-DT, ACSL6, DNAJC24, KDM3A, CLDN16, PMP22, MLX, ATAD2B, LPGAT1-AS1, SSH1, ANXA9, MRPS33, EIF4H, ATP6V0E1, SPATA7, GLCCI1, BCAT1, ZNF426-DT, ELL3, ZCCHC2, PSMA7, NOC4L, ARK2N,
ENSG00000223813, ENSG00000278952, LINC01285, MAPKAPK5-AS1, PLA2G4E-AS1, LOC124902629, SLC12A5, OAZ2, LINC02323, CYP19A1, HVCN1, ENSG00000261029, NDRG1, LOC124900217, ANKRD40, ARRDC3, DDX18, GPX4, CGGBP1, HNRNPA2B1, GDI2, RFX7, ZSCAN30, ABCF3, LIAS,
ANKRD18B, BOK, HSP90B1, GPATCH8, PTGES3L-AARSD1, ABCC6, FOXJ3, ILF3, TSNAX-DISC1, ENSG00000275157, LMBR1, SS18L2, LINC02249, ENSG00000282996, ENSG00000225138, MAHAC, APAF1, MATN4, SIVA1, NEDD4, KCTD2, FUBP1, CRIP3, UPF3B, CHMP4C,
BARHL1, PMS1, ADSL, TNS2-AS1, VMA21, ENSG00000224786, ENSG00000260350, ZNF180, MED10, EMG1, INO80D, H3C10, TAF12, PLEKHA3, ZNF891, SRSF5, CDC42EP4, AKAP2, SLC2A11, AC027801.1, SPOCK1, OCIAD1, RFX1, ENSG00000272647, DEAF1,
RNU6-92P, MCM8, ZNF252P-AS1, MAPK9, NECTIN3, MIRLET7IHG, VPS37B, KCTD16, RRP36, PDIA4, SRPRA, LRRC42, RPL21, ZMYND15, MYBBP1A, MIER1, ENSG00000236816, TARBP2, TRIM59, SLC25A10, YIPF6, MIR6068, CLN8, ENSG00000267699, GPC2,
CIRBP, CDYL, SURF2, ENPP3, FOXP1, H2AZ2-DT, MIMS1, AL162231.2, ZNF184, AC126755.3, TRAF2, ENSG00000239985, EXOSC9, ARHGAP45, ACSS3, IFTAP, ENSG00000196951, SLC7A1, RHBDF2, SKAP2, SARAF, SAT2, VCL, LOC105376060, MUS81,
TRIM27, FANCE, ENSG00000272081, VAC14, AL590714.1, ENSG00000224476, PROSER2-AS1, LUC7L3, B4GALT2, SNRNP70, RRS1-DT, LUC7L2, FGF9, ZEB1-AS1, NDFIP1, MARCHF6, TFRC, ESCO1, TRAPPC10, KLK6, ANXA2, AK2, PPP1R35-AS1, HIRA, HINT1,
SNX30-DT, RASSF1-AS1, ZNF91, CCDC92, CDIPT, KLHL5, SPIDR, PHETA1, ILRUN-AS1, RNF123, BDNF-AS, SPATA2, ATP6V1C2, KAT8, ENSG00000228144, EZH1, ENSG00000228816, GPRC5D-AS1, POLR2H, PLEKHG4, ENSG00000248861, TRIP4, OGFOD3, IPO4, SDCBP,
GRPEL1, UPP2, GOLGA8A, SHROOM1, ATF1, CRIPT, CTHRC1, LRBA, NCEH1, DYNLT1, CTU2, YIF1A, CEP70, RNGTT, PRH1, CHCHD6, TSC22D1, ENTPD4, SNRPG, MACF1, STARD7, STEEP1, ATP11B, SCAF8, TPM3P9,
AC134772.1, FOXN3, MAD1L1, PITX1-AS1, WDR13, CDH13-AS2, SNTB2, IFRD1, TXNDC17, DCLRE1B, CCDC63, AHCYL1, TM2D3, VPS36, CCDC120, MTX2, COX10-DT, WDR83, EIF2A, SH2D3C, TRAPPC3, DCAF16, TTC7A, GPI, ENSG00000272645,
AC022400.2, SNORA48, GAR1, GCNT3, BLTP3B-DT, MKKS, DPH5-DT, CSRP1-AS1, TMUB1, ENSG00000267751, ZNF362, PPEF1, TTF2, AL023881.1, ZNF629, ANKMY2, ENSG00000254678, DGLUCY, ZNF837, ENSG00000277599, MRNIP-DT, WIZ, HAAO, AK3, PTOV1,
CPNE3, LHFPL4, TYW1B, TRERF1, LINC01467, RAB31, FBLN1, SH2B2, ENSG00000225976, MACROD2, HFE, C10orf88, PPARG, STRIP1, BRD10, SRRD, CCDC28A-AS1, ABCA1, MICB, AC084125.1, PPP5D1P, CHEK1, SCG2, AMMECR1, ANGEL1,
LINC00485, STX12, YAP1-DT, MIB2, ZNF606, WASHC5, DLG2, CDV3, METTL16, MCMBP, RRAGB, MIR5695, ENSG00000254554, EIF3J-DT, RBPMS, MARVELD2, SLC31A1, MICU2, NPHP3-AS1, NUDT22, C2orf68, ENSG00000279306, NUP50-DT, PIP4P2, COL6A4P1,
SART1, ODC1, ENSG00000228043, ENSG00000260927, EIF3H, PXN, MTSS2, EFNB2, SP140L, ZFYVE9, NPAS1, STK36, ATP6AP1-DT, TRAPPC5, ZNF267, USP27X, NOD1, LEPR, MAVS, HNRNPAB, SYK, ATXN2-AS, SRC, PHACTR4, ABHD12,
TCTN1, TGFBI, ZNF384, RGMB-AS1, RGMB, ZNF605, TMEM243, HSPD1, SNHG17, DPP3, MTRF1L, GALNT1, ENSG00000227175, B3GAT3, SPATA33, FBXO24, AC010907.2, PPP1R13B, NRIP1, ENSG00000261002, SENP8, POU2F1, TRAPPC11, FMNL1, GIHCG,
SH3YL1, ENSG00000148362, CYTH3, CHN2, NDUFA6, ENSG00000283580, RNU6-390P, ZNF286B, ZFAND3-DT, AC093503.1, YEATS4, CREB5, ABCD4, AFF4, SFR1, KLF10, TMA7, MARK4, MYB, HINFP, RAB26, MLF2, SLC71A2, ABCD1, ENKUR,
C19orf12, RANBP3, ENSG00000272969, DNAJC25-GNG10, G2E3, NAA60, CFAP68, KLHDC4, SERP1, RPL22, PCIF1, PYROXD1, CDH3, ITSN1, GFPT1, GMCL1, DAG1, MID1IP1, CEP43, GTF2A2, ZNF444, ACADM, SON, WAC, MGAT1,
LIG1, ZNF768, INPP1, NUMBL, DDX47, AKT1S1, AOPEP, SMARCD2, KIF22, EBPL, RRBP1, SYNJ2BP-COX16, BSG, ASXL1, WDR11-DT, TMEM14B-DT, BLOC1S1, RC3H1, ZBTB39, SPMIP6, VPS16, RHOBTB3, LIX1L-AS1, LRRFIP1, PYCR3,
PRR7, MCM5, ZNF224, TSG101, ZNF682, ATP6V0D1, IL13RA1, RB1CC1, MIF, POLA1, FBLL1, AGBL5-AS1, ENSG00000224680, FANCI, KCNC4, L3MBTL2, DIP2A, TMEM260, TENT5B, SEPTIN7P9, SLC25A19, RGCC, SLC12A5-AS1, DNAJC3, ENSG00000280331,
ANKRD46, TSPAN3, DECR1, WDR70, TBX3, LOC124900564, POLR1E, RPS7, RRP1B, ENSG00000230555, JADE3, HILPDA-AS1, CHM, AC005229.4, TMEM208, UQCC1, ENSG00000265257, NCBP3, SOCS4, TRPV2, RPL23AP21, CD55, KCNQ2, E4F1, PDCD6IPP2,
EEF2KMT, BCKDK, RN7SL455P, INPP5B, ANKLE2, ELAVL1, ENSG00000249262, TRA2A, SMCO4, DENND4A, CYB561D2, GAK, TRAP1, LRRD1, ABCF2, TCP1, SLC25A13, HECTD4, KBTBD6, FOXRED2, AC084809.1, VMP1, BHLHE41, AFF1, TIMP2,
ZGPAT, NOC3L, ENSG00000245526, AC022364.1, TOM1L1, ZNF446, LLPH-DT, ENSG00000223473, HSPG2, TLK1, IFT172, CIAO2B, TAPT1-AS1, ECD, OSR1, ARHGAP18, RNVU1-7, GAA, ENSG00000257830, AC025048.1, EMC3, CDYL-AS1, RPL22L1, PLEKHA8, GNAI3,
LOC105372143, CIMIP6, ZNF407, MRPS35, TGFBRAP1, IMPA2, ZC3H3, YIPF5, HNRNPDL, IDE, ABCA11P, AC012358.3, NCOA2, CD63-AS1, ADGRL1-AS1, API5, PPP6R3, LIMK1, AC133552.5, KLHDC2, H2AC7, AL137802.2, NUCLEOLIN, KCNS2, TCFL5,
CDC23, DST, AC005342.1, RSAD1, MAPK1IP1L, ACYP2, RNF8, TTC28-AS1, TRIM56, POU6F2-AS1, SLC16A1, ZKSCAN7, COA5, HS3ST3A1, C9orf43, HMGN3, ZNF594, FARP2, ENSG00000217372, FMC1-LUC7L2, FERMT2, HLF, SRSF11, ENSG00000276685, IGHMBP2,
AC104506.1, NCMAP, PDIK1L, TUFT1, TP53INP1, STX6, RAB30-DT, UNC119, LTV1, PSD, RASAL2-AS1, SLC11A2, SOWAHB, CNDP2, ENSG00000267036, DR1, ZDHHC11B, IL23A, METTL26, EEF2K, TLE1, TBL1X, TBCC, ATXN2, SRFBP1,
LETMD1, RAPGEF5, NCAM2, TRAFD1, ENSG00000244649, ENSG00000233246, OVCA2, SIRAL2, REST, G6PC3, FAM43A, WDCP, ANKRD13C-DT, ZBTB24, ARL8B, SNHG11, RILPL1, GSN, LONRF1, KIF16B, AC128709.1, MT1G, SGPP1, EBF4, LOC105369728,
AC026803.2, HSBP1, DAGLB, ZFX, PCSK6, OSTM1, FAM131B-AS2, POLR3C, ARMC8, AC007250.1, ZNF850-DT, ATP5MF-PTCD1, AC008406.3, AC020978.4, SNHG5, TOB1-AS1, LPCAT4, ZNF627, HEXIM1, USP22, ENSG00000280530, NTAN1, CETN3, MIR4258, PLK4,
ENSG00000267740, ZNF382, TIMMDC1, ATP8B5P, PXK, BUD13, ZNF639, ENSG00000255045, SPAG1, SZRD1, AC073314.1, GBA1LP, SYNJ1, BBS1, ENSG00000233975, FMO5, SKIC3, ERG28, SLX9, PECR, TMEM121, TP53I3, COMMD8, WDFY2, NOVA1-DT,
VWCE, COQ10B, ENSG00000268364, DCP1B, MRPL36, FAM162B, LDLR, HYCC1, SQLE-DT, RPL3, RPL17-C18orf32, LINC-PINT, FAM47E, CFAP58, SNRPE, PGP, AC080188.1, BLOC1S5, POP1, C8orf44, CENPA, BMI1, AGO2, ANKMY1, PPIA,
KIF14, KCTD15, POR, CARD8, EDEM2, C2CD5, KMT5A, ENSG00000165121, SRCAP, ATP1A1-AS1, ENSG00000258539, MPZL3, GNB2, MATCAP2, SLC9A7P1, GOLIM4, GLI4, PCSK4, AC106028.2, ENSG00000178882, ZNF585B, LINC00857, ARFGEF2, CFAP53, ENSG00000258653,
ZNF710, E2F4, DYRK3, AL109976.1, SEPTIN9, GPC1, NWD1, USP30, PHF14, TRPC7, DLAT, TBCCD1, RPL37P20, STK25, EFHC1, CFAP96, RNF43, SNRNP25, ENO1, NDUFV2, MED7, RF02164, ANAPC16, CABLES1, WWOX,
PMF1, TRIM36, ENSG00000217801, LAP3, CCDC125, STX11, INTS8, SLC26A6, PTMS, XPO6, ARNT2, RGS16, ZNF438, MBTD1, ZMAT2, ENSG00000204685, TTC39C-AS1, MSANTD2-AS1, LAMTOR5-AS1, ENSG00000258704, ATR, STARD10, POTEF, MCAT, ARMH4,
ENSG00000235280, HMGN3-AS1, UBN1, PALMD, FRMD5, SRSF4, SMIM29, PIEZO1, FNDC4, RGP1, RTN4RL1, ASAP1, COQ6, DONSON, RRS1, OGDH, TGIF2, ENSG00000169093, HSD17B1-AS1, ARFRP1, ZNF92, ENSG00000251661, FBXO34, ROR1, AC246785.3,
ERMAP, FRG1BP, AP003119.3, ENSG00000259251, AL020997.2, ENSG00000258457, EDN1, AL033528.2, POLR2G, ACBD7, SKA2, TP53I13, TCEA2, DDX17, DNAJC2, LTBP1, NRBF2, MFN2, TTC17, SNX18, UGDH, ABHD10, SSC4D, HOMER2, SEC1P,
BTG3, COPA, DNASE1L1, MOK, OTUD6B, CDKN2AIP, PIGO-AS1, SMIM2-AS1, NANS, MILIP, AL353708.3, DYRK4, ZNF398, AL162386.2, HIPK2, PHLDA1, CHRNB2, DALRD3, EFCAB5, PPA2, TECPR2, TBC1D1, ID2, TBC1D22B, LYNX1,
ACBD5, FUT8, SMC3, TM9SF4, DDX5, SHPK, CCND3, NCOA4, GINS1, CELSR3, MCFD2, STRN3, AC130343.2, ZNF592, SEPTIN1, RABIF, PRIM2, HNRNPUL2, PKD1, PSMD14, MRO, TRMT2A, BNIP2, AGBL2, ZFPL1,
GLRX2, LOC124900423, MIR7-3HG, IQSEC1, RRM1, LPAR5, CEBPB-AS1, CITED2, ICMT-DT, STX16, MYO1D, TMED2, PSPH, ENSG00000276721, ZMYM5, AL513211.1, SLC13A3, S100PBP, ARSA, TRIM33, UNC5B-AS1, FAM168B, LINC01116, ANG, PARP9,
AC004233.1, NSUN4, ACTN1-DT, TPGS2, VARS2, AL031432.3, ENSG00000120709, ALG1L9P, C18orf54, ENSG00000275646, CNTNAP5-DT, OSER1-DT, RMDN1, SIRT1, WAPL, FAM217B, ENSG00000242242, COA8, ZNF606-AS1, FGGY, CARMIL3, XRCC2, PRCP, THBS3, RELCH,
ZBED8, PVT1, POLB, DHRS7B, MTHFD2, FST, CLCN4, TCF24, MPO, UCHL3, SCAPER, ENSG00000247324, MINCR, TIPRL, KCNH6, RNF14, PIDD1, INTS12, PPIL4, CCL15, OGFOD2, RNF227, BSDC1, CCNP, LOC105371430,
FAM86B2, TIMM10, RLIG1, POM121, ZKSCAN3, CEP68, SIRT2, CSRP1, MRPS15, CENPE, CC2D2B, PIM3, GDF9, DBF4, DGAT2-DT, CD72, MOCS2-DT, TUBB, HSPE1-MOB4, CHST14, NEDD1, DRC9, SNORD101, CRYZ, KLC1,
ZNF33B, AC007637.1, TRMT10C, WDR5B-DT, SAC3D1, PMEL, CFAP263, NME1, SOD2, MPHOSPH6, RPP21, C17orf67, SYT11, DNAJC6, ENSG00000279859, NR1H2, ZNF600, SDHAF3, RAD9A, ENSG00000272994, KATNB1, ELK4, RTTN, SLC39A1, MTAP,
ENSG00000274430, NFKB2, SLC35B4, MERTK, PEX5L, AIFM2, CDKN1A, PWWP3A, RPS19BP1, RBM12B, PRDM10, PITPNA-AS1, POMGNT2, P2RX6, RPL19, CD99P1, MIR193A, KCTD20, CAMK2G, AC105935.1, COX19, RUFY2, ATG12, CSNK1E, MED11,
TGIF1, UBE2I, BCR, TUBE1, FIP1L1, CAND1, TMEM259, ESYT2, LRPPRC, SDHAF1, C4orf33, ATAD3B, TAPT1, ENSG00000174840, USP6NL, LRFN2, ENSG00000279865, ENSG00000250299, ABHD5, CDIP1, HDAC2, UPF1, MLYCD, AL353801.3, SYNM,
VPS28, SPG21, CCDC40, VGLL4, G2E3-AS1, THAP12, ENSG00000245281, LOC124904917, AC119427.1, SYS1, ANKAR, MBD3L1, BLVRA, ZFHX2, DNAJC1, AC010336.1, ACOT9, NR2F1, ACBD3, PIH1D1, CLN8-AS1, ZC3H10, UBALD1, GLMN, TXNL4A,
WBP1, ANKRD65, AL355472.2, RDH13, SLC51B, IRX3, GNA13, AC074050.2, CES2, SCAND3-AS1, ARF3, ACTN1, CATSPER2P1, ZFP69B, GALNT2, AL450468.2, SEC31B, RRN3P3, TMBIM6, KANK1, CBX5, REV1, MED13, MND1, ANKRD19P,
RPL5, UBR1, ADAM15, ENSG00000249898, LARP4B-DT, CEP95, SPOUT1, TSACC, PPP2R1B, VTA1, NCOA7, SUPT20H, PACRGL, RRP8, RPS12, TMEM167A, LINC02210-CRHR1, TP53BP1, VSIG2, SNORA24, SLC17A9, PPP3R1, SFI1, GATC, TMT1B,
LOC124907890, ENSG00000233806, BEND3, MCM8-AS1, SAAL1, UNC45A, TSEN34, ENSG00000233797, FAM169BP, IMMP1L, GAPVD1, ATP5MJ, SDR39U1, ENSG00000273249, MIR6508, LINC01149, KATNAL1, LINC01128, TTYH1, SLC36A1, ERLIN1, ENSG00000233396, TMEM230, ERC2, CEBPZ,
LINC02210, RAB11FIP3, PRR11, SPRING1, APLF, MSH5, ENSG00000215447, GLRX3, DEK, SLC38A11, PRSS27, ENSG00000279613, PPP2R3A, AGK, NPAT, STIM2, MN1, TMEM33, FOXP2, PDXDC2P, DLX2-DT, ANO3, AC118553.1, FCF1, XPOTP1,
PPP4R3A, SLC30A5, ZSCAN16, HARBI1, NPM1, ARL4D, IGFLR1, PSMB3, TRIM23, CGRRF1, ZDHHC5, TIMM23, CAGE1, PAPOLA, GHET1, PARD6A, RNF217-AS1, SENP6, FYN, KIF11, SERF2, RAD51B, SRP54, TRIM67, MED18,
NDUFA3, ABHD4, ENSG00000228903, LSM11, USP21, TRAF7, ENSG00000244627, SLC7A7, UIMC1, PELP1-DT, SPCS1, ZC3H7A, ENSG00000257839, AC092155.1, ALKBH3, TACC1, ZZEF1, AP005899.1, MPV17L2, NDUFB10, XRN1, NRBP1, C18orf32, ZNF205, LINC00937,
DLG4, AC103724.3, ENSG00000253390, OXSM, FAS, ZNF850, MSMO1, SNX8, KICS2, ZNF383, SDC2, TRAM2-AS1, SLC29A1, IMP4, PSME2, AC090844.2, PSMA4, FCSK, SLC16A13, PNCK, ERCC1, ZNF416, ZNF587B, ROBO3, AL023806.1,
MTO1, ENSG00000272104, BECN1, ZNF280D, DCAF5, SSNA1, FUT4, STX3, SASH1, VAMP2, KIDINS220, ENSG00000245910, LINC02418, KIAA1586, ZNF232-AS1, SCN5A, PRRG4, NCOA5, LOC107985532, NIPBL, AC083843.2, CACNG2, AFDN, ENSG00000280890, C21orf91,
ZNF655, SESTD1, SPPL3, SWI5, CXCL3, MAPDA, ENSG00000235084, AP1AR, IPPK, CCDC6, COMMD9, USP8, QPCT, INIP, RASA2, TADA1, GGACT, HECTD1, KIF6, CUL3, PANX1, NMT1, ZBTB26, ENSG00000248924, PBX2,
UBTD1, MSH3, NAGLU, EARS2, ENSG00000275386, ANKRD17-DT, BRF1, YJU2B, SEH1L, ZDHHC14, ZNF181, SHFL, ZZZ3, ENSG00000229388, ENSG00000279742, TMEM186, HOMEZ, JAK3, ICE2, C9orf72, SERBP1, NCAPG, CDC14A, ELP1, IL6ST,
GPR107, QRICH2, PLCXD1, ERLIN2, PPP1R3E, EMC1, ENSG00000203804, NPHP3-ACAD11, CAPN1-AS1, AC011005.4, PSMD1, PDE3B, AC010198.1, ENSG00000278144, GLYCTK, CIDECP1, ADNP-AS1, MSANTD2, SMPD1, CTPS1, MEA1, TMEM177, FPGT, PURG, SBK2,
ZCWPW1, DPCD, AC092143.2, AC009560.1, TTC23L-AS1, TFPT, CHAMP1, IER5L, RPS6KB1, DCTPP1, NDUFC2, AP3S2, ITPRIPL1, MTMR12, TIGD1, SFXN2, ETFBKMT, EMID1, WDR43, POLR1H, ENSG00000259595, CPSF7, MANSC1, CTSC, CEP112,
TSEN2, ZNRF2, ENSG00000280161, GALNT4, XAB2, HMGCL, NSL1, AP000769.2, MTMR3, STAT3, ZNF766, NDUFC2-KCTD14, ENSG00000246250, PPM1M, CDH24, ACTG1P25, SPRED2, DENR, RPL27P4, ENSG00000250061, PSMD7, PLS1, SCP2, ENSG00000249679, AHSA2P,
SLC35F2, NSMCE2, PYGO2, ENSG00000279602, MRPL49, RNF115, DNMT1, TMEM222, NKAIN4, G3BP1, PPARGC1A, WBP2, ZSWIM3, ENSG00000264538, TBCK, TMC6, IFT74-AS1, TDH, FANCL, PDCD10, DIP2B, CRABP2, NDUFB5, AL158211.3, FBXL9P,
HDAC5, EYA1, NUP58, PSMA3, RNU5D-1, DCPH1, ZNF76, SORD, PROX1, LYRM9, LOC780529, ENSG00000279140, C9orf78, MRPS27, DBNDD1, UHRF2, TAMALIN, GJC1, RPS6KA2, BUB1, LINC01270, TAB1, CHGB, CHILL1, FLOT1,
DPP8, DUSP28, SH2D7, HIP1, LOC124904695, ITM2C, CENPB, ARFGAP1, FAM187A, CTH, USF2, SIRT7, UBE2Q2P1, MADCAM1, RNF181, PIAS1, ENSG00000236153, CIRSR, SLC12A2, F2R, AC015795.1, NPFFR1, PKIB, PRR4, PAWR,
RASL10B, CFAP77, GTPBP6, H2AC21, SDC1, HAPSTR1, DLGAP4, TMCC2, SLC6A8, NT5C3B, SPPL2A, TMEM182, CENPH, LMNB2, SRR, MAN1B1-DT, ENSG00000255992, EIF2B2, BTBD3, LOX, ENSG00000164616, ZNF526, PLEKHG2, AGK-DT, EEF1A1P23,
ENSG00000272459, NME4, EAF2, RBM28, NGDN, ZNF581, NCR3LG1, TTC4, RBM8A, ARFGEF1-DT, CREB3, BARD1, ZNF540, PDGFB, ENSG00000260493, SIGIRR, YIPF3, NTMT1, SLC12A2-DT, AC011498.1, MEX3C, TMEM41A, UBXN1, PLEKHB2, ENSG00000212127,
SLC68A1, ENSG00000237945, RESP18, ETFA, SLC37A3, PSMB6, GEM, MIOS, PTPRG-AS1, SUN1, OPA3, CCDC122, MAPK8IP1, SPIN1, GSTA4, KRT18, ENSG00000178636, ARX, AC073050.1, BFSP1, SLC39A8, RNVU1-2, ATG5, ENSG00000248503, AAMDC,
BTRC, ELOVL1, HLCS, DGKD, PITPNB, TRIM39, CSTPP1, ENSG00000259738, FZD9, FBXL8, IFT25, MEX3D, IGF2R, NFYB, RBM6, ALDH7A1, LINC01623, STAG2, BAZ2A, RBP1, ANKRD37, AL136309.4, NSDHL, TNFRSF12A, SREK1IP1,
SDHAP4, ENSG00000172014, SDHAF2, NPRL2, FHIP1A-DT, ISCU, FAU, MTCO3P12, MYL12A, NTHL1, CLCN2, NME1-NME2, KIF18B, USP35, ENSG00000236677, LMO7-AS1, MIR153-1, LYSMD3, ZNHIT6, LIME1, IKBKB, RNVU1-27, AHNAK, PTPN11, CCDC61,
ENSG00000283563, ITFG2-AS1, AKAP10, NUFIP2, RRP12, LOC124902108, AC064807.3, NELFA, HDGF, AL627171.1, DYNC1LI2-DT, STOML2, ZNF207, CILK1, ARHGAP26, SDAD1, PON3, FRG1CP, ENSG00000248587, TSPEAR, ICAM4-AS1, KAT5, BTN2A3P, AL157813.1, AP1M1,
CDC25C, ACSL1, KLLN, AC015849.2, MIR3181, NABP1, Z93241.1, IDH1, NEPRO-AS1, LINC01465, BOD1L1, REEP6, PARGP1, TLK2, EFHD1, ORMDL1, DMKN, FOXM1, METTL6, ENSG00000276302, LOC100652758, GAD1, TDP2, H2AC10P, CLU,
MED4, DDX11L5, POLR2J, COQ4, QKI, COX6A1, CCDC137, LOC124904411, MON2, AGAP3, HUS1, DUSP16, MYO1A, KLF11, ZNF84-DT, PSMA3-AS1, TSPAN14, P3H1, SF3A2, TENT5C, RASL11A, CAPRIN2, TXNL4B, DYNC1I2, CPVL,
ENSG00000255198, PPP3CA, ZNF518A, MRM1, ENSG00000258677, ADAP2, BCL7C, ZBED3, VPS13C, ACOT1, SMG1P1, CDK4, DTNA, EXOSC8, MAT2A, ZNF687-AS1, R3HCC1, FP565171.1, PLXNB3, ZNF341-AS1, C19orf44, SH2B1, CHMP7, TBK1, ANKRD36,
TMEM101, CHRNA4, JUND, RAP1B, TUBA4A, TMTC3, ATP5F1A, C6orf132, CBFB, EEF1AKMT2, MRPL35, CTSB, KCNG3, ZSWIM7, ZNF345, TWSG1-DT, FUZ, ENSG00000267001, SPTAN1, FAABTP, MIEF1, CDK5RAP3, VRK2, YTHDF2, ZBTB46,
MIDEAS-AS1, CDC25B, AC016405.2, RBP4, DDX19B, LINC02193, TRMT44, HPSE, NIFK, PROSER3, ENSG00000262587, ART5, MTERF1, MED26, ENTPD8, ANKRA2, NBPF3, CPLX3, MCM4, CRKL, MICA, CLIC1, GBF1, AL450267.1, ENSG00000238290,
SCML2, INTS2, ANGPTL2, AC003102.1, NOP16, TMEM14C, PRORSD1P, MYCL, ATF7, ENSG00000225173, GET3, SERPINB1, ST20-MTHFS, TMEM220, AC018553.2, ENSG00000262304, ABHD18, TRGV7, PHLDB2, DDN-AS1, SLC35B1, FAAP20, RNF166, CEPT1, Y_RNA,
COPS8, UQCRQ, PIGF, RC3H2, PIP4P1, AATF, SCYL2, DCBLD2, CNST, USP2-AS1, LOC124904535, ICAM1, DUSP9, MYO1E, CHURC1-FNTB, UBE2F, ZSCAN32, MANEAL, ENSG00000274547, TTLL13, YPEL3, ENSG00000257800, RNF25, RBX1, EMX1,
DNAJA2-DT, ZNRF1, HNRNPD, AL359182.1, SRSF6, ENSG00000267750, ENSG00000124224, ZBTB49, RAC1, STXBP1, OBSCN-AS1, WDR82, PIK3IP1, PEX3, METAP2, PUM2, NAA16, MAU2, INTS5, BCKDHA, TSPEAR-AS1, ARF5, DSEL-AS1, ENSG00000280417, ATP6AP1,
ENSG00000255136, LEO1, NUP42, RO60, LINC01990, TCTN3, CENPO, RNF114, AC243571.2, COQ8B, NFATC3, SPSB1, BACE1, DEXI, AL109923.1, PITHD1, ENSG00000196826, H4C1, ST3GAL5, AP2B1, TATDN1, GPHRB, ERLEC1, IKBKB-DT, ABITRAM,
ZNF174, EIF3L, FBH1, TMEM250, TRMT61A, LYAR, FGG, UGGT1, WWTR1, SRSF7, NR4A3, RBPJL, NHERF2, ZNF354B, SNAP23, ATXN7L3B, PRELID3BP5, HERPUD2-AS1, TBC1D23, STAM2, PSMC5, AC016773.1, AC015813.1, RPS6, PCBP2,
HECTD2, OPLAH, GLS2, ENSG00000188365, SYNCRIP, ACTG1, BORA, MOAP1, ENSG00000266473, OAZ1, ENSG00000226853, KDM5C, SUCLG2-DT, CTR9, GTF2H1, ZNF84, RRP15, DCAF7, TAF5L, PLPPR2, ATMIN, PARK7, SIK3, MLH1, SLC35B3

Factor: MXD3 (MAX dimerization protein 3)
